Vasoactive
Homo sapiens, Human Protein Atlas

Genes (12):
NPPC, EDN3, AVP, HBB, KNG1, NPPA, NPR1, NTS, NPPB, AGT, EDN2, EDN1
